Organism: Homo sapiens
Source: miEAA, NPInter mature

microRNAs (26):
hsa-miR-103a-2-5p hsa-miR-136-3p hsa-miR-141-3p hsa-miR-151a-3p hsa-miR-200a-5p hsa-miR-28-3p hsa-miR-302a-3p hsa-miR-302b-3p hsa-miR-302d-3p hsa-miR-302e hsa-miR-3139 hsa-miR-3184-3p hsa-miR-320b hsa-miR-320c hsa-miR-320d hsa-miR-330-3p hsa-miR-372-3p hsa-miR-373-3p hsa-miR-4429 hsa-miR-520a-5p hsa-miR-520b-3p hsa-miR-520c-3p hsa-miR-520d-5p hsa-miR-520e-3p hsa-miR-520f-3p
hsa-miR-708-3p

microRNA set: CTB-104F4.2
